Gene set: KEGG_PRIMARY_BILE_ACID_BIOSYNTHESIS
Species: Homo sapiens
Database: MSigDB 2026.2.Hs, KEGG legacy pathways
Description: Primary bile acid biosynthesis. Bile acids are steroid carboxylic acids derived from cholesterol in vertebrates. The primary bile acids, cholic acid and chenodeoxycholic acid, are synthesized in the liver and conjugated with taurine or glycine before secretion via bile into the intestine. The conversion from cholesterol to cholic and chenodeoxycholic acids involves four steps: 1) the initiation of synthesis by 7alpha-hydroxylation of sterol precursors, 2) further modifications to the ring structures, 3) side-chain oxidation and shortening (cleavage) by three carbons, and 4) conjugation of the bile acid with taurine or glycine.
Exact source: hsa00120

Members (16):
ACOX2, AKR1C4, AKR1D1, AMACR, BAAT, CH25H, CYP27A1, CYP39A1, CYP46A1, CYP7A1, CYP7B1, CYP8B1, HSD17B4, HSD3B7, SCP2, SLC27A5
